Organism: Rattus norvegicus
Source: Gene Ontology annotations
Aspect: biological process
Evidence codes: IEA electronic annotation; ISO sequence orthology

Genes annotated directly (3):
- Fkbp1b (FKBP prolyl isomerase 1B): involved in, ISO
- Cd22 (CD22 molecule): involved in, ISO
- Itpr1 (inositol 1,4,5-trisphosphate receptor, type 1): involved in, ISO

Genes annotated directly: involved in, IEA; ISO (4):
Sla2 Siglecg Slc24a4 Inpp5a

Further genes annotated to more specific terms (20):
Actn3, Atp2b4, Chp1, Cmya5, Dyrk2, Egln1, Fhl2, Gsk3b, Homer2, Homer3, LOC120102456, Mapk7, Mtor, Myoz1, Myoz2, Ppia, Ppial4d, Prnp, Rcan1, Tbc1d10c

GO term: negative regulation of calcium-mediated signaling
Any process that stops, prevents, or reduces the frequency, rate or extent of calcium-mediated signaling.
Identifier: GO:0050849
Synonyms: down regulation of calcium-mediated signaling; down-regulation of calcium-mediated signaling; downregulation of calcium-mediated signaling; negative regulation of calcium-mediated signalling
Parent terms: is a regulation of calcium-mediated signaling; is a negative regulation of intracellular signal transduction
Regulates: negatively regulates calcium-mediated signaling
Child terms with annotated genes: negative regulation of calcineurin-mediated signaling (19); negative regulation of CAMKK-AMPK signaling cascade (1)
